# negative regulation of glucocorticoid secretion

Organism: Canis lupus familiaris
Source: Gene Ontology annotations
Aspect: biological process
Evidence codes: IEA electronic annotation

Any process that stops, prevents or reduces the frequency, rate or extent of glucocorticoid secretion.

Genes annotated directly (2):
- CRY1 (cryptochrome circadian regulator 1): involved in, IEA
- CRY2 (cryptochrome circadian regulator 2): involved in, IEA

Identifier: GO:2000850
Parent terms: is a negative regulation of corticosteroid hormone secretion; is a regulation of glucocorticoid secretion
Regulates: negatively regulates glucocorticoid secretion
